# dysthymic disorder

Organism: Homo sapiens
Source: Harmonizome dataset DISEASES Text-mining Gene-Disease Association Evidence Scores
Set type: disease
Association: gene-disease associations from automated text-mining of biomedical literature
Measurement: association by text-mining

A mood disorder that involves the presence of a low mood almost daily over a span of at least two years. (Human Disease Ontology, DOID_12139)

Genes (23):
- CINP (cyclin dependent kinase 2 interacting protein)
- GOLPH3 (golgi phosphoprotein 3)
- NTRK2 (neurotrophic receptor tyrosine kinase 2)
- SEPTIN2 (septin 2)
- CLPS (colipase)
- BDNF (brain derived neurotrophic factor)
- NPEPPS (aminopeptidase puromycin sensitive)
- TRH (thyrotropin releasing hormone)
- FXYD1 (FXYD domain containing ion transport regulator 1)
- FLNA (filamin A)
- CYP27A1 (cytochrome P450 family 27 subfamily A member 1)
- TNFRSF14 (TNF receptor superfamily member 14)
- PRRC2A (proline rich coiled-coil 2A)
- RNASE2 (ribonuclease A family member 2)
- GLS (glutaminase)
- RRM1 (ribonucleotide reductase catalytic subunit M1)
- ELP1 (elongator acetyltransferase complex subunit 1)
- PMEL (premelanosome protein)
- GLS2 (glutaminase 2)
- SULT2A1 (sulfotransferase family 2A member 1)
- COMT (catechol-O-methyltransferase)
- POMC (proopiomelanocortin)
- ELANE (elastase, neutrophil expressed)
